Organism: Saccharomyces cerevisiae S288C
Source: Saccharomyces Genome Database phenotype annotations

Genes whose perturbation gives this phenotype (14):
- ACC1 (acetyl-CoA carboxylase ACC1): overexpression, classical genetics, 14% increase in total fatty acid content PMID:24803522; overexpression, classical genetics, 65% increase in total fatty acid content PMID:24803522
- FSH1 (putative serine hydrolase): overexpression, classical genetics, increase in the levels of free fatty acid PMID:32920715
- LPL1 (putative hydrolase): overexpression, classical genetics PMID:25014274
- ORM2 (sphingolipid homeostasis protein ORM2): null, classical genetics, increase in the levels of free fatty acids relative to wt PMID:36719521
- PAH1 (phosphatidate phosphatase PAH1): null, classical genetics, stationary phase, 206% increase, relative with wt, by stationary phase PMID:24196957
- VAM3 (SNAP receptor VAM3): null, classical genetics, YNB low C/N, 30% increase in total fatty acids relative to wt in poor medium PMID:25948753
- VAM6 (Vam6p): null, classical genetics, YNB low C/N, 27% increase in total fatty acids relative to wt in poor medium PMID:25948753
- VAM7 (Vam7p): null, classical genetics, YNB low C/N, 19% increase in total fatty acids relative to wt in poor medium PMID:25948753
- VMA1 (H(+)-transporting V1 sector ATPase subunit A): null, classical genetics, YNB low C/N, 13% increase in total fatty acids relative to wt in poor medium PMID:25948753
- VMA13 (H(+)-transporting V1 sector ATPase subunit H): null, classical genetics, YNB low C/N, 25% increase in total fatty acids relative to wt in in poor medium PMID:25948753
- VMA2 (H(+)-transporting V1 sector ATPase subunit B): null, classical genetics, YNB low C/N, 21% increase in total fatty acids relative to wt in poor medium PMID:25948753
- VMA5 (H(+)-transporting V1 sector ATPase subunit C): null, classical genetics, YNB low C/N, 17% increase in total fatty acids relative to wt in poor medium PMID:25948753
- VPS41 (Vps41p): null, classical genetics, YNB low C/N, 10% increase in total fatty acids relative to wt in poor medium PMID:25948753
- YPT7 (Rab family GTPase YPT7): null, classical genetics, YNB high C/N, 25% increase in fatty acid content, including 16:0, 16:1, 18:0 and 18:1, in poor YNB high C/N medium PMID:25948753; null, classical genetics, YNB low C/N, 50% increase in fatty acid content, including 16:0, 16:1, 18:0 and 18:1, in poor YNB low C/N medium  PMID:25948753

Phenotype: chemical compound accumulation: increased (fatty acid)
Parent terms: is a chemical compound accumulation: increased
